GO term: RNA polymerase inhibitor activity
Species: Rattus norvegicus
Database: Gene Ontology annotations
Description: Binds to and stops, prevents or reduces the activity of RNA polymerase.
Identifier: GO:0140870
Parent terms: is a enzyme inhibitor activity
Aspect: molecular function
Evidence codes: IEA electronic annotation; ISO sequence orthology; ISS sequence or structural similarity

Genes annotated directly (3):
- Supt4h1 (SPT4 homolog, DSIF elongation factor subunit): contributes to, ISO
- Ppp1r15a (protein phosphatase 1, regulatory subunit 15A): enables, ISO
- Uvssa (UV-stimulated scaffold protein A): enables, ISS; ISO

Genes annotated directly: contributes to, IEA; ISO (5):
Nelfa, Nelfb, Nelfcd, Nelfe, Supt5h
